Pathway: γ-glutamyl cycle
Species: Homo sapiens
Database: Biocyc, Enrichment Map gene sets
Identifier: PWY-4041

Genes (7):
GCLM GSS GGCT CNDP2 GGT5 OPLAH GCLC
